Organism: Homo sapiens
Source: miEAA, GO Annotations indirect mature

microRNAs (427):
hsa-let-7b-5p, hsa-miR-4652-3p, hsa-miR-6871-3p, hsa-miR-552-3p, hsa-miR-4468, hsa-miR-495-5p, hsa-miR-6859-5p, hsa-miR-3666, hsa-miR-3136-3p, hsa-miR-34c-3p, hsa-miR-130b-3p, hsa-miR-374c-5p, hsa-miR-6828-3p, hsa-miR-186-3p, hsa-miR-6165, hsa-miR-4519, hsa-miR-125b-5p, hsa-miR-3622a-5p, hsa-miR-3173-3p, hsa-miR-411-3p, hsa-miR-130a-3p, hsa-miR-6894-5p, hsa-miR-6734-3p, hsa-miR-944, hsa-miR-1273h-5p,
hsa-miR-548p, hsa-miR-301a-5p, hsa-let-7a-5p, hsa-miR-8072, hsa-miR-3614-5p, hsa-miR-3140-3p, hsa-miR-6857-3p, hsa-miR-1276, hsa-miR-1304-5p, hsa-miR-3170, hsa-miR-3686, hsa-miR-3606-3p, hsa-miR-96-5p, hsa-miR-6800-5p, hsa-miR-3136-5p, hsa-miR-19b-3p, hsa-miR-4673, hsa-miR-92b-3p, hsa-miR-1298-3p, hsa-miR-182-5p, hsa-miR-655-5p, hsa-miR-6836-3p, hsa-miR-205-5p, hsa-let-7g-5p, hsa-miR-661,
hsa-miR-106b-5p, hsa-miR-6069, hsa-miR-513a-5p, hsa-miR-216a-3p, hsa-miR-593-5p, hsa-miR-98-5p, hsa-miR-1182, hsa-miR-3529-5p, hsa-miR-6133, hsa-miR-1257, hsa-miR-2115-3p, hsa-miR-4709-3p, hsa-miR-5582-5p, hsa-miR-6806-3p, hsa-miR-5572, hsa-miR-3689b-3p, hsa-miR-4433b-3p, hsa-miR-582-3p, hsa-miR-17-5p, hsa-miR-4708-5p, hsa-miR-127-5p, hsa-miR-6088, hsa-miR-125a-5p, hsa-miR-1915-3p, hsa-miR-382-5p,
hsa-miR-196a-5p, hsa-miR-133b, hsa-miR-379-3p, hsa-miR-3158-3p, hsa-miR-4711-5p, hsa-miR-4725-5p, hsa-miR-877-3p, hsa-miR-4503, hsa-miR-548aw, hsa-miR-4714-5p, hsa-miR-4793-3p, hsa-miR-5702, hsa-miR-6779-5p, hsa-miR-548x-5p, hsa-miR-339-5p, hsa-miR-3692-3p, hsa-miR-6792-5p, hsa-miR-6508-3p, hsa-miR-3916, hsa-miR-4761-3p, hsa-miR-4762-5p, hsa-miR-129-5p, hsa-let-7f-5p, hsa-miR-5197-3p, hsa-miR-548v,
hsa-miR-379-5p, hsa-miR-6134, hsa-miR-937-5p, hsa-miR-3935, hsa-miR-4685-3p, hsa-miR-25-3p, hsa-miR-4686, hsa-miR-2278, hsa-miR-16-5p, hsa-miR-3692-5p, hsa-miR-3960, hsa-miR-6878-3p, hsa-miR-6875-5p, hsa-miR-6884-3p, hsa-miR-454-3p, hsa-miR-6505-3p, hsa-miR-1244, hsa-miR-3915, hsa-miR-552-5p, hsa-miR-202-3p, hsa-miR-3123, hsa-miR-1224-5p, hsa-miR-8485, hsa-miR-939-3p, hsa-miR-20b-5p,
hsa-miR-30b-3p, hsa-miR-3180-3p, hsa-miR-181b-5p, hsa-miR-194-3p, hsa-miR-4533, hsa-miR-32-5p, hsa-miR-548h-3p, hsa-miR-4723-3p, hsa-miR-93-5p, hsa-miR-6831-5p, hsa-miR-4473, hsa-miR-4292, hsa-miR-489-3p, hsa-miR-4779, hsa-miR-5587-5p, hsa-miR-548z, hsa-miR-548aj-5p, hsa-miR-140-3p, hsa-miR-3118, hsa-miR-8083, hsa-miR-6849-3p, hsa-miR-1-3p, hsa-let-7c-5p, hsa-miR-4486, hsa-miR-5680,
hsa-miR-744-5p, hsa-miR-6876-3p, hsa-let-7e-5p, hsa-miR-6837-5p, hsa-miR-30a-3p, hsa-miR-3150b-3p, hsa-miR-3689c, hsa-miR-651-3p, hsa-miR-4321, hsa-miR-5000-3p, hsa-miR-3117-3p, hsa-miR-1252-5p, hsa-miR-93-3p, hsa-miR-3681-5p, hsa-miR-5093, hsa-miR-27b-3p, hsa-miR-186-5p, hsa-miR-4721, hsa-miR-7155-5p, hsa-miR-1197, hsa-miR-3681-3p, hsa-miR-1305, hsa-miR-190a-3p, hsa-miR-6840-3p, hsa-miR-548o-3p,
hsa-miR-298, hsa-miR-4457, hsa-miR-6129, hsa-miR-885-3p, hsa-miR-4784, hsa-miR-4747-5p, hsa-miR-671-5p, hsa-miR-6852-3p, hsa-miR-650, hsa-miR-498-5p, hsa-miR-410-3p, hsa-miR-24-3p, hsa-miR-4757-5p, hsa-miR-3911, hsa-miR-5690, hsa-miR-4667-5p, hsa-miR-4653-3p, hsa-miR-3928-5p, hsa-miR-548j-3p, hsa-miR-548f-5p, hsa-miR-150-5p, hsa-miR-5187-3p, hsa-miR-4746-3p, hsa-miR-495-3p, hsa-miR-5692c,
hsa-miR-3908, hsa-miR-7847-3p, hsa-miR-6764-5p, hsa-miR-7-5p, hsa-miR-3938, hsa-miR-1243, hsa-miR-125a-3p, hsa-miR-6780b-5p, hsa-miR-1277-5p, hsa-miR-6833-5p, hsa-miR-4722-5p, hsa-miR-4458, hsa-miR-4427, hsa-miR-6855-3p, hsa-miR-138-5p, hsa-miR-519d-5p, hsa-miR-6747-3p, hsa-miR-6752-3p, hsa-miR-5011-5p, hsa-miR-7703, hsa-miR-6881-5p, hsa-miR-6130, hsa-miR-6844, hsa-miR-5688, hsa-miR-513c-3p,
hsa-miR-3183, hsa-miR-6071, hsa-miR-3190-3p, hsa-miR-4297, hsa-miR-4689, hsa-miR-574-5p, hsa-miR-3196, hsa-miR-4700-5p, hsa-let-7d-5p, hsa-miR-548ac, hsa-miR-6816-5p, hsa-miR-338-3p, hsa-miR-548aj-3p, hsa-miR-30a-5p, hsa-miR-4495, hsa-miR-411-5p, hsa-miR-1266-3p, hsa-miR-556-3p, hsa-miR-4302, hsa-miR-8089, hsa-miR-192-3p, hsa-miR-6512-3p, hsa-miR-493-5p, hsa-miR-655-3p, hsa-miR-6791-5p,
hsa-miR-548d-3p, hsa-miR-7111-3p, hsa-miR-6838-5p, hsa-miR-3918, hsa-miR-377-5p, hsa-miR-4770, hsa-miR-301a-3p, hsa-miR-4271, hsa-miR-92a-3p, hsa-miR-3126-5p, hsa-miR-6744-3p, hsa-miR-4743-3p, hsa-miR-6828-5p, hsa-miR-765, hsa-miR-143-3p, hsa-miR-181a-5p, hsa-miR-6839-5p, hsa-miR-548ah-3p, hsa-miR-6516-3p, hsa-miR-6715a-3p, hsa-miR-548an, hsa-miR-4640-5p, hsa-miR-133a-3p, hsa-miR-5693, hsa-miR-4323,
hsa-miR-548g-5p, hsa-miR-381-5p, hsa-miR-579-3p, hsa-miR-5186, hsa-miR-345-5p, hsa-miR-6715b-5p, hsa-let-7i-5p, hsa-miR-5196-5p, hsa-miR-6780a-5p, hsa-miR-6079, hsa-miR-6804-5p, hsa-miR-4680-3p, hsa-miR-374a-5p, hsa-miR-6865-5p, hsa-miR-6736-3p, hsa-miR-4436a, hsa-miR-6881-3p, hsa-miR-181c-5p, hsa-miR-6868-3p, hsa-miR-3184-5p, hsa-miR-10b-5p, hsa-miR-222-3p, hsa-miR-3180, hsa-miR-301b-3p, hsa-miR-4737,
hsa-miR-4500, hsa-miR-409-5p, hsa-miR-6812-5p, hsa-miR-3622b-5p, hsa-miR-4759, hsa-miR-3169, hsa-miR-124-3p, hsa-miR-4325, hsa-miR-369-3p, hsa-miR-3612, hsa-miR-504-5p, hsa-miR-6086, hsa-miR-1258, hsa-miR-136-5p, hsa-miR-6777-3p, hsa-miR-21-5p, hsa-miR-1256, hsa-miR-6720-5p, hsa-miR-6815-3p, hsa-miR-4287, hsa-miR-617, hsa-miR-626, hsa-miR-3927-3p, hsa-miR-508-5p, hsa-miR-4439,
hsa-miR-187-5p, hsa-miR-3909, hsa-miR-1271-5p, hsa-miR-4685-5p, hsa-miR-4645-5p, hsa-miR-423-5p, hsa-miR-4311, hsa-miR-6858-5p, hsa-miR-4726-5p, hsa-miR-1206, hsa-miR-548x-3p, hsa-miR-3119, hsa-miR-1911-3p, hsa-miR-6895-5p, hsa-miR-6127, hsa-miR-664b-3p, hsa-miR-6802-5p, hsa-miR-4671-3p, hsa-miR-6867-5p, hsa-miR-513a-3p, hsa-miR-6819-5p, hsa-miR-3689a-3p, hsa-miR-6829-3p, hsa-miR-10a-5p, hsa-miR-637,
hsa-miR-766-3p, hsa-miR-3667-3p, hsa-miR-760, hsa-miR-4677-3p, hsa-miR-6778-3p, hsa-miR-4467, hsa-miR-221-3p, hsa-miR-335-5p, hsa-miR-4269, hsa-miR-5094, hsa-miR-134-5p, hsa-miR-367-3p, hsa-miR-383-5p, hsa-miR-4510, hsa-miR-6870-3p, hsa-miR-18a-5p, hsa-miR-4295, hsa-miR-195-3p, hsa-miR-203a-3p, hsa-miR-6832-3p, hsa-miR-6871-5p, hsa-miR-4679, hsa-miR-181d-5p, hsa-miR-3125, hsa-miR-378j,
hsa-miR-6768-5p, hsa-miR-5581-5p, hsa-miR-374b-5p, hsa-miR-5692b, hsa-miR-1238-3p, hsa-miR-6834-5p, hsa-miR-3171, hsa-miR-519d-3p, hsa-miR-6849-5p, hsa-miR-6791-3p, hsa-miR-6748-5p, hsa-miR-7112-3p, hsa-miR-6855-5p, hsa-miR-128-3p, hsa-miR-6737-5p, hsa-miR-375-3p, hsa-miR-363-3p, hsa-miR-6853-3p, hsa-miR-4725-3p, hsa-miR-6815-5p, hsa-miR-329-5p, hsa-miR-452-3p, hsa-miR-20a-5p, hsa-miR-548aq-3p, hsa-miR-548ae-3p,
hsa-miR-1323, hsa-miR-6811-3p, hsa-miR-548am-3p, hsa-miR-511-3p, hsa-miR-7155-3p, hsa-miR-301b-5p, hsa-miR-6780a-3p, hsa-miR-27a-3p, hsa-miR-548bb-3p, hsa-miR-101-3p, hsa-miR-4443, hsa-miR-1468-3p, hsa-miR-6510-5p, hsa-miR-605-5p, hsa-miR-141-5p, hsa-miR-4530, hsa-miR-218-5p, hsa-miR-3065-3p, hsa-miR-2110, hsa-miR-7152-5p, hsa-miR-223-5p, hsa-miR-377-3p, hsa-miR-192-5p, hsa-miR-6891-5p, hsa-miR-183-5p,
hsa-miR-3156-5p, hsa-miR-4513

microRNA set: translation repressor activity (GO:0030371)
